# Congenital Abnormalities

Organism: Homo sapiens
Source: Comparative Toxicogenomics Database

Marker or mechanism genes (11):
- GRK2 (G protein-coupled receptor kinase 2): PMID 17008600
- KLF4 (KLF transcription factor 4): PMID 20439457
- SALL1 (spalt like transcription factor 1): PMID 20127799
- NOTCH1 (notch receptor 1): PMID 17849441
- SLC31A1 (solute carrier family 31 member 1): PMID 11391004
- COL8A1 (collagen type VIII alpha 1 chain): PMID 19035365
- FOLR1 (folate receptor alpha): PMID 20235221
- SIX1 (SIX homeobox 1): PMID 12834866
- FMR1 (fragile X messenger ribonucleoprotein 1): PMID 20425835
- DLL3 (delta like canonical Notch ligand 3): PMID 17849441
- EYA1 (EYA transcriptional coactivator and phosphatase 1): PMID 10471511

Therapeutic target genes (1):
- TXN (thioredoxin): PMID 31310794

Identifier: MESH:D000013
